GO term: 'de novo' actin filament nucleation
Species: Xenopus tropicalis
Database: Gene Ontology annotations
Description: The actin nucleation process in which actin monomers combine in the absence of any existing actin filaments; elongation of the actin oligomer formed by nucleation leads to the formation of an unbranched filament.
Identifier: GO:0070060
Parent terms: is a actin nucleation
Aspect: biological process
Evidence codes: ISS sequence or structural similarity

Genes annotated directly (1):
- jmy (junction mediating and regulatory protein, p53 cofactor): acts upstream of or within, ISS
